# phosphatidylglycerol catabolic process

Organism: Saccharomyces cerevisiae S288C
Source: Gene Ontology annotations
Aspect: biological process
Evidence codes: IMP mutant phenotype

The chemical reactions and pathways resulting in the breakdown of phosphatidylglycerols, any of a class of glycerophospholipids in which the phosphatidyl group is esterified to the hydroxyl group of glycerol.

Genes annotated directly (1):
- PGC1 (phosphatidylglycerol phospholipase): involved in, IMP PMID:18434318

Identifier: GO:0034478
Synonyms: phosphatidylglycerol breakdown; phosphatidylglycerol catabolism; phosphatidylglycerol degradation
Parent terms: is a phosphatidylglycerol metabolic process; is a glycerophospholipid catabolic process
